Cell type: Proliferative T cell, Sciatic nerve
Species: Mus musculus
Database: CellMarker 2.0
Papers: Pathogenic TNF-α drives peripheral nerve inflammation in an Aire-deficient model of autoimmunity. Proceedings of the National Academy of Sciences of the United States of America 2022 (PMID 35058362)
Tissue: Sciatic nerve
Condition: normal

Marker genes (4):
- Mki67 (antigen identified by monoclonal antibody Ki 67): experiment (PMID 35058362)
- Cd3g (CD3 antigen, gamma polypeptide): experiment (PMID 35058362)
- Top2a (topoisomerase (DNA) II alpha): experiment (PMID 35058362)
- Stmn1 (stathmin 1): experiment (PMID 35058362)
